Organism: Mus musculus
Source: miEAA, miRTarBase mature

microRNAs (11):
mmu-miR-30a-5p, mmu-miR-30c-5p, mmu-miR-466d-5p, mmu-miR-466h-5p, mmu-miR-466i-5p, mmu-miR-466j, mmu-miR-466k, mmu-miR-466l-5p, mmu-miR-466m-5p, mmu-miR-466n-5p, mmu-miR-669m-5p

microRNA set: Mdm2
